Disease: infantile onset multisystem autoimmune disease 1
Species: Xenopus laevis
Database: Alliance of Genome Resources disease annotations
Description: An infantile onset multisystem autoimmune disease characterized by early childhood onset of a spectrum of autoimmune disorders affecting multiple organs that has material basis in heterozygous gain of function mutation in the STAT3 gene on chromosome 17q21.
Identifier: DOID:0061160
Synonyms: ADMIO1; STAT3-related early-onset multisystem autoimmune disease
Parent terms: is a autosomal dominant disease; is a infantile onset multisystem autoimmune disease
Evidence codes: IEA electronic annotation

Associated genes (1):
- stat3.L (signal transducer and activator of transcription 3 gene 1 L homeolog): implicated via orthology, IEA based on STAT3 (Hsa)
